offspring
Homo sapiens, Harmonizome dataset GeneRIF Biological Term Annotations

Set type: biological term
Association: gene-biological term associations from literature-supported statements describing functions of genes
Measurement: association by literature curation

Genes (81):
ABCB1, ACE, ACP1, ADIPOQ, ALOX15, ATXN2, BDNF, BRCA1, BRCA2, CBS, CD14, CGB5, CHRNA7, CRB1, CRH, CRHR1, CRP, CSH1, CTLA4, CYP1A1, DDAH1, DLL4, DTNBP1, EN2, FGFR2,
FKBP5, FOLR1, FTO, GCH1, GCK, GLA, GNAS, GNE, GRIN2B, H19, HBA1, HEY2, HGF, HLA-B, HTR1A, HTT, IGF1, INSR, LDLR, LEP, LPA, LPL, MAOA, MEST, MTHFR,
MTR, MTRR, MTTP, MUSK, NAT1, NF1, NF2, NOTCH1, NR3C1, NR4A2, P2RX7, PHOX2B, PON1, PPARGC1A, PRDM9, PRNP, RELA, RELN, SLC19A1, SLC30A8, SLC6A4, TCN2, TGFA, TLR2, TLR4,
TNFRSF1B, TPH1, TPH2, VDR, XRCC1, YWHAH
